extracellular space (GO:0005615) (part 1 of 2)
Homo sapiens, miEAA, GO Annotations indirect mature

microRNAs (2405):
hsa-miR-622, hsa-miR-652-3p, hsa-miR-6505-5p, hsa-miR-4288, hsa-miR-4714-5p, hsa-miR-3616-3p, hsa-miR-3927-5p, hsa-miR-376c-5p, hsa-miR-4684-5p, hsa-miR-5001-3p, hsa-miR-4780, hsa-miR-374c-3p, hsa-miR-6511b-3p, hsa-miR-194-5p, hsa-miR-3173-5p, hsa-miR-920, hsa-miR-1271-5p, hsa-miR-2467-5p, hsa-miR-4721, hsa-miR-3074-5p, hsa-miR-484, hsa-miR-4303, hsa-miR-539-3p, hsa-miR-4750-3p, hsa-miR-4482-3p,
hsa-miR-6756-5p, hsa-miR-6794-3p, hsa-miR-3064-5p, hsa-miR-6753-3p, hsa-miR-302d-3p, hsa-miR-8485, hsa-miR-766-5p, hsa-miR-6511b-5p, hsa-miR-124-5p, hsa-miR-1303, hsa-miR-4505, hsa-miR-6787-5p, hsa-miR-6090, hsa-miR-3677-3p, hsa-miR-190a-5p, hsa-miR-522-3p, hsa-miR-4435, hsa-miR-6743-5p, hsa-miR-6072, hsa-miR-329-5p, hsa-miR-7108-3p, hsa-miR-548as-3p, hsa-miR-29c-3p, hsa-miR-593-3p, hsa-miR-6503-3p,
hsa-miR-4501, hsa-miR-6805-3p, hsa-miR-548an, hsa-miR-2682-5p, hsa-miR-615-3p, hsa-miR-4713-5p, hsa-miR-184, hsa-miR-8058, hsa-miR-4716-3p, hsa-miR-210-3p, hsa-miR-3160-3p, hsa-miR-4426, hsa-miR-3198, hsa-miR-8053, hsa-miR-4424, hsa-miR-3934-5p, hsa-miR-6800-3p, hsa-miR-4671-3p, hsa-miR-548ax, hsa-miR-378b, hsa-miR-3689b-5p, hsa-miR-1182, hsa-miR-1180-5p, hsa-miR-3074-3p, hsa-miR-6805-5p,
hsa-miR-875-3p, hsa-miR-3184-3p, hsa-miR-519a-5p, hsa-miR-4731-3p, hsa-miR-4793-5p, hsa-miR-6778-3p, hsa-miR-203a-3p, hsa-miR-769-3p, hsa-miR-6746-5p, hsa-miR-6761-5p, hsa-miR-4427, hsa-miR-8089, hsa-miR-4697-3p, hsa-miR-4652-3p, hsa-miR-1538, hsa-miR-128-2-5p, hsa-miR-302a-5p, hsa-miR-4677-5p, hsa-miR-4270, hsa-miR-6814-5p, hsa-miR-409-5p, hsa-miR-6850-3p, hsa-miR-6771-3p, hsa-miR-374a-3p, hsa-miR-4515,
hsa-miR-6758-5p, hsa-miR-4659b-3p, hsa-miR-5704, hsa-miR-6812-5p, hsa-miR-4755-5p, hsa-miR-5582-5p, hsa-miR-504-5p, hsa-miR-532-3p, hsa-miR-488-5p, hsa-miR-3913-5p, hsa-miR-6840-3p, hsa-miR-338-3p, hsa-miR-7157-3p, hsa-miR-1271-3p, hsa-miR-4536-5p, hsa-miR-585-5p, hsa-miR-4724-5p, hsa-miR-8085, hsa-miR-581, hsa-miR-5189-3p, hsa-miR-6769b-5p, hsa-miR-520d-5p, hsa-miR-5591-5p, hsa-miR-135b-5p, hsa-miR-6513-3p,
hsa-miR-3661, hsa-miR-5571-5p, hsa-miR-4727-5p, hsa-miR-297, hsa-miR-497-5p, hsa-miR-3135b, hsa-miR-3065-3p, hsa-miR-10a-5p, hsa-miR-4701-5p, hsa-miR-583, hsa-miR-3911, hsa-miR-6861-5p, hsa-miR-4500, hsa-miR-617, hsa-miR-6742-5p, hsa-miR-129-1-3p, hsa-miR-6503-5p, hsa-miR-6865-5p, hsa-miR-5047, hsa-miR-103a-3p, hsa-miR-4453, hsa-miR-3606-3p, hsa-miR-564, hsa-miR-376a-5p, hsa-miR-3127-5p,
hsa-miR-3186-5p, hsa-miR-30c-1-3p, hsa-miR-3622a-5p, hsa-miR-548i, hsa-miR-29b-3p, hsa-miR-3119, hsa-miR-4438, hsa-miR-4511, hsa-miR-211-5p, hsa-miR-548au-5p, hsa-miR-3617-3p, hsa-miR-7106-3p, hsa-miR-623, hsa-miR-33a-5p, hsa-miR-656-5p, hsa-miR-3182, hsa-miR-3925-5p, hsa-miR-27b-3p, hsa-miR-6742-3p, hsa-miR-3164, hsa-miR-5787, hsa-miR-4735-3p, hsa-miR-548k, hsa-miR-3144-3p, hsa-miR-3136-5p,
hsa-miR-487a-5p, hsa-miR-483-3p, hsa-miR-520f-3p, hsa-miR-4538, hsa-miR-15b-5p, hsa-miR-142-5p, hsa-miR-4688, hsa-miR-138-5p, hsa-miR-4801, hsa-miR-6780a-5p, hsa-miR-412-3p, hsa-miR-3141, hsa-miR-4473, hsa-miR-196a-3p, hsa-miR-3663-3p, hsa-miR-6504-5p, hsa-miR-6084, hsa-miR-1304-5p, hsa-miR-4660, hsa-miR-5586-3p, hsa-miR-5008-3p, hsa-miR-627-5p, hsa-miR-6810-3p, hsa-miR-3180, hsa-miR-6843-3p,
hsa-miR-589-3p, hsa-miR-223-3p, hsa-miR-3972, hsa-miR-6733-5p, hsa-miR-1279, hsa-miR-6880-5p, hsa-miR-216b-5p, hsa-miR-138-1-3p, hsa-miR-5009-5p, hsa-miR-532-5p, hsa-miR-4728-3p, hsa-miR-146a-5p, hsa-miR-5693, hsa-miR-216a-3p, hsa-miR-4311, hsa-let-7b-3p, hsa-miR-3622b-3p, hsa-miR-6882-5p, hsa-miR-6736-3p, hsa-miR-7110-3p, hsa-miR-4753-5p, hsa-miR-7856-5p, hsa-miR-6811-3p, hsa-miR-519c-3p, hsa-miR-383-5p,
hsa-miR-30d-3p, hsa-miR-875-5p, hsa-miR-1910-3p, hsa-miR-3614-3p, hsa-miR-5589-5p, hsa-let-7a-3p, hsa-miR-888-5p, hsa-miR-4687-5p, hsa-miR-3658, hsa-miR-3614-5p, hsa-miR-3912-5p, hsa-miR-7106-5p, hsa-miR-381-5p, hsa-miR-4691-3p, hsa-miR-7153-3p, hsa-miR-591, hsa-miR-320b, hsa-miR-5197-5p, hsa-miR-3200-3p, hsa-miR-4306, hsa-miR-7108-5p, hsa-miR-4514, hsa-miR-3183, hsa-miR-7151-3p, hsa-miR-378a-5p,
hsa-miR-486-3p, hsa-let-7f-1-3p, hsa-miR-548a-3p, hsa-miR-1301-3p, hsa-miR-6865-3p, hsa-miR-340-5p, hsa-miR-6784-5p, hsa-miR-595, hsa-miR-6890-5p, hsa-miR-3159, hsa-miR-6766-5p, hsa-miR-198, hsa-miR-378f, hsa-miR-6802-5p, hsa-miR-3713, hsa-miR-548aa, hsa-miR-6754-3p, hsa-miR-602, hsa-miR-323a-3p, hsa-miR-500b-3p, hsa-miR-4282, hsa-miR-626, hsa-miR-6806-5p, hsa-miR-3685, hsa-miR-19b-2-5p,
hsa-miR-371b-3p, hsa-miR-6130, hsa-miR-1234-3p, hsa-miR-6892-3p, hsa-miR-380-5p, hsa-miR-4763-5p, hsa-miR-106a-3p, hsa-miR-4287, hsa-miR-939-5p, hsa-miR-1287-5p, hsa-miR-559, hsa-miR-552-5p, hsa-miR-125b-1-3p, hsa-miR-361-5p, hsa-miR-6734-3p, hsa-miR-4476, hsa-miR-545-5p, hsa-miR-4659b-5p, hsa-miR-6810-5p, hsa-miR-4696, hsa-miR-892c-3p, hsa-miR-640, hsa-miR-3974, hsa-miR-182-3p, hsa-miR-378e,
hsa-miR-5585-5p, hsa-miR-377-5p, hsa-miR-452-5p, hsa-miR-519c-5p, hsa-miR-6879-3p, hsa-let-7a-2-3p, hsa-miR-664b-3p, hsa-miR-3152-5p, hsa-miR-499b-5p, hsa-miR-4746-3p, hsa-miR-298, hsa-miR-3161, hsa-miR-6746-3p, hsa-miR-6868-5p, hsa-miR-7114-3p, hsa-miR-4289, hsa-miR-18a-5p, hsa-miR-3714, hsa-miR-3649, hsa-miR-619-5p, hsa-miR-1203, hsa-miR-369-5p, hsa-miR-6715b-3p, hsa-miR-3667-5p, hsa-miR-1537-5p,
hsa-miR-548g-5p, hsa-miR-5008-5p, hsa-miR-1270, hsa-miR-5586-5p, hsa-miR-1292-3p, hsa-miR-4649-5p, hsa-miR-767-5p, hsa-miR-363-5p, hsa-miR-202-5p, hsa-miR-1193, hsa-miR-100-3p, hsa-miR-451b, hsa-miR-1909-5p, hsa-miR-938, hsa-miR-4699-5p, hsa-miR-6852-3p, hsa-miR-377-3p, hsa-miR-3190-3p, hsa-miR-7846-3p, hsa-miR-6756-3p, hsa-miR-584-3p, hsa-miR-203b-3p, hsa-miR-6877-5p, hsa-miR-519b-5p, hsa-miR-337-3p,
hsa-miR-3150b-3p, hsa-miR-4280, hsa-miR-612, hsa-miR-511-5p, hsa-miR-99b-5p, hsa-miR-7154-3p, hsa-miR-520d-3p, hsa-miR-759, hsa-miR-1238-5p, hsa-miR-1302, hsa-miR-4679, hsa-miR-6759-5p, hsa-miR-4786-3p, hsa-miR-608, hsa-miR-495-5p, hsa-miR-34a-3p, hsa-miR-6839-3p, hsa-miR-5688, hsa-miR-4741, hsa-miR-7153-5p, hsa-miR-548ao-3p, hsa-miR-1208, hsa-miR-1248, hsa-miR-4685-5p, hsa-miR-204-3p,
hsa-miR-1231, hsa-miR-4499, hsa-miR-937-5p, hsa-miR-519e-5p, hsa-miR-6751-5p, hsa-miR-2115-3p, hsa-miR-6783-3p, hsa-miR-496, hsa-let-7i-3p, hsa-miR-451a, hsa-miR-7515, hsa-miR-598-3p, hsa-miR-30e-5p, hsa-miR-411-3p, hsa-miR-4497, hsa-miR-6509-5p, hsa-miR-545-3p, hsa-miR-7-1-3p, hsa-miR-580-3p, hsa-miR-3189-3p, hsa-miR-521, hsa-miR-7162-3p, hsa-miR-6816-3p, hsa-miR-370-3p, hsa-miR-5186,
hsa-miR-4298, hsa-miR-4722-3p, hsa-miR-4764-3p, hsa-miR-632, hsa-miR-1258, hsa-miR-6879-5p, hsa-miR-526b-5p, hsa-miR-1267, hsa-miR-642b-5p, hsa-miR-1297, hsa-miR-3175, hsa-miR-940, hsa-miR-21-3p, hsa-miR-7703, hsa-miR-601, hsa-miR-4506, hsa-miR-4725-3p, hsa-miR-3681-5p, hsa-miR-1178-5p, hsa-miR-432-5p, hsa-miR-6763-5p, hsa-miR-1227-5p, hsa-miR-221-3p, hsa-miR-183-5p, hsa-miR-6808-3p,
hsa-miR-296-5p, hsa-miR-655-5p, hsa-miR-3117-5p, hsa-miR-6128, hsa-miR-1304-3p, hsa-miR-5706, hsa-miR-4329, hsa-miR-1226-3p, hsa-miR-7705, hsa-miR-4802-3p, hsa-miR-4659a-3p, hsa-miR-873-3p, hsa-miR-501-5p, hsa-miR-7113-3p, hsa-miR-200c-3p, hsa-miR-3926, hsa-miR-744-3p, hsa-miR-7155-3p, hsa-miR-630, hsa-miR-4680-5p, hsa-miR-4748, hsa-miR-548ar-3p, hsa-miR-431-5p, hsa-miR-539-5p, hsa-miR-1286,
hsa-miR-495-3p, hsa-miR-4752, hsa-miR-4458, hsa-miR-548z, hsa-let-7g-5p, hsa-miR-4468, hsa-miR-7113-5p, hsa-miR-188-5p, hsa-miR-4257, hsa-miR-6716-3p, hsa-miR-1224-3p, hsa-miR-4761-5p, hsa-miR-93-3p, hsa-miR-6737-5p, hsa-miR-1255a, hsa-miR-888-3p, hsa-miR-6838-5p, hsa-miR-548ak, hsa-miR-92a-3p, hsa-miR-921, hsa-miR-185-5p, hsa-miR-32-5p, hsa-miR-3124-3p, hsa-miR-6813-3p, hsa-miR-6831-5p,
hsa-miR-3671, hsa-miR-7150, hsa-miR-5703, hsa-miR-137-3p, hsa-miR-3921, hsa-miR-4753-3p, hsa-miR-3665, hsa-miR-4295, hsa-miR-614, hsa-miR-509-3p, hsa-miR-1343-3p, hsa-miR-576-3p, hsa-miR-3168, hsa-miR-1909-3p, hsa-miR-15a-5p, hsa-let-7c-3p, hsa-miR-1294, hsa-miR-625-3p, hsa-miR-4531, hsa-miR-515-3p, hsa-miR-3672, hsa-miR-4651, hsa-miR-1251-3p, hsa-miR-101-3p, hsa-miR-208a-3p,
hsa-miR-510-3p, hsa-miR-3132, hsa-miR-520e-3p, hsa-miR-6790-5p, hsa-miR-1283, hsa-miR-511-3p, hsa-miR-6740-3p, hsa-miR-5572, hsa-miR-4477b, hsa-miR-548g-3p, hsa-miR-499a-3p, hsa-miR-4662b, hsa-miR-4779, hsa-miR-942-3p, hsa-miR-128-1-5p, hsa-miR-1299, hsa-miR-4465, hsa-miR-371a-5p, hsa-miR-2467-3p, hsa-miR-6792-3p, hsa-miR-6799-5p, hsa-miR-5088-3p, hsa-miR-548bb-3p, hsa-miR-372-5p, hsa-miR-6764-5p,
hsa-miR-3130-3p, hsa-miR-4758-5p, hsa-miR-5006-3p, hsa-miR-616-3p, hsa-miR-139-5p, hsa-miR-3689d, hsa-miR-556-3p, hsa-miR-181a-5p, hsa-miR-33a-3p, hsa-miR-650, hsa-miR-149-5p, hsa-miR-548u, hsa-miR-6866-5p, hsa-miR-2277-3p, hsa-miR-320c, hsa-miR-548as-5p, hsa-miR-3156-5p, hsa-miR-573, hsa-miR-635, hsa-miR-7855-5p, hsa-miR-584-5p, hsa-miR-4740-3p, hsa-miR-24-3p, hsa-miR-4436b-3p, hsa-miR-4638-3p,
hsa-miR-4725-5p, hsa-miR-624-5p, hsa-miR-6894-5p, hsa-miR-3154, hsa-miR-491-3p, hsa-miR-4689, hsa-miR-561-3p, hsa-miR-4673, hsa-miR-550a-3-5p, hsa-miR-3689f, hsa-miR-4433b-5p, hsa-miR-4703-3p, hsa-miR-4743-3p, hsa-miR-4480, hsa-miR-9500, hsa-miR-4664-3p, hsa-miR-6780b-3p, hsa-miR-3940-3p, hsa-miR-4479, hsa-miR-593-5p, hsa-miR-603, hsa-miR-5579-5p, hsa-miR-6829-5p, hsa-miR-145-3p, hsa-miR-6779-5p,
hsa-miR-4305, hsa-miR-3619-3p, hsa-miR-1227-3p, hsa-miR-525-5p, hsa-miR-204-5p, hsa-miR-548e-3p, hsa-miR-519e-3p, hsa-miR-5004-3p, hsa-miR-662, hsa-miR-3667-3p, hsa-miR-4318, hsa-miR-4533, hsa-miR-1199-5p, hsa-miR-191-5p, hsa-miR-15a-3p, hsa-miR-4454, hsa-miR-1247-3p, hsa-miR-6887-3p, hsa-miR-6124, hsa-miR-527, hsa-miR-3622a-3p, hsa-miR-4268, hsa-miR-563, hsa-miR-10a-3p, hsa-miR-29c-5p,
hsa-miR-6837-3p, hsa-miR-520c-5p, hsa-miR-7845-5p, hsa-miR-193b-5p, hsa-miR-2115-5p, hsa-miR-429, hsa-miR-342-3p, hsa-miR-1278, hsa-miR-507, hsa-miR-6735-5p, hsa-miR-375-3p, hsa-miR-4736, hsa-miR-3194-5p, hsa-miR-7111-3p, hsa-miR-3145-3p, hsa-miR-8086, hsa-miR-4760-3p, hsa-miR-4643, hsa-miR-1260a, hsa-miR-7110-5p, hsa-miR-196b-3p, hsa-miR-7156-3p, hsa-miR-193a-3p, hsa-miR-6721-5p, hsa-miR-122b-3p,
hsa-miR-378i, hsa-miR-147b-3p, hsa-miR-6854-5p, hsa-miR-4456, hsa-miR-129-2-3p, hsa-miR-6729-5p, hsa-miR-3677-5p, hsa-miR-362-3p, hsa-miR-3612, hsa-miR-4540, hsa-miR-607, hsa-miR-551b-5p, hsa-miR-320d, hsa-miR-4694-5p, hsa-miR-6819-3p, hsa-miR-379-5p, hsa-miR-1343-5p, hsa-miR-1178-3p, hsa-miR-215-5p, hsa-miR-6870-3p, hsa-miR-2116-5p, hsa-miR-373-3p, hsa-miR-513c-5p, hsa-miR-3191-5p, hsa-miR-4770,
hsa-miR-218-5p, hsa-miR-8081, hsa-miR-3163, hsa-miR-4675, hsa-miR-1179, hsa-miR-24-1-5p, hsa-miR-140-3p, hsa-miR-575, hsa-miR-4504, hsa-miR-3174, hsa-miR-6509-3p, hsa-miR-17-5p, hsa-miR-3690, hsa-miR-5571-3p, hsa-miR-1205, hsa-miR-4671-5p, hsa-miR-5093, hsa-miR-6817-3p, hsa-miR-4755-3p, hsa-miR-4474-3p, hsa-miR-300, hsa-miR-941, hsa-miR-6799-3p, hsa-miR-22-5p, hsa-miR-3922-3p,
hsa-miR-3137, hsa-miR-6737-3p, hsa-miR-3927-3p, hsa-miR-4267, hsa-miR-4633-3p, hsa-miR-3691-5p, hsa-miR-493-3p, hsa-miR-3176, hsa-miR-6812-3p, hsa-miR-6716-5p, hsa-miR-4442, hsa-miR-4722-5p, hsa-miR-450b-3p, hsa-miR-548ay-3p, hsa-miR-6847-3p, hsa-miR-6823-3p, hsa-miR-2054, hsa-miR-889-3p, hsa-miR-891a-5p, hsa-miR-3920, hsa-miR-338-5p, hsa-miR-3127-3p, hsa-miR-361-3p, hsa-miR-1290, hsa-miR-675-3p,
hsa-miR-6127, hsa-miR-760, hsa-miR-197-3p, hsa-miR-373-5p, hsa-miR-3621, hsa-miR-100-5p, hsa-miR-3663-5p, hsa-miR-4444, hsa-miR-548s, hsa-miR-6859-3p, hsa-miR-6070, hsa-miR-2861, hsa-miR-5190, hsa-miR-4732-5p, hsa-miR-187-5p, hsa-miR-505-3p, hsa-miR-4430, hsa-miR-4443, hsa-miR-4670-5p, hsa-miR-4694-3p, hsa-miR-569, hsa-miR-4726-3p, hsa-miR-2355-5p, hsa-miR-6815-5p, hsa-miR-6881-3p,
hsa-miR-199a-5p, hsa-miR-2355-3p, hsa-miR-3157-5p, hsa-miR-4799-3p, hsa-miR-609, hsa-miR-382-5p, hsa-miR-548x-5p, hsa-miR-186-3p, hsa-miR-3129-5p, hsa-miR-8060, hsa-miR-1908-5p, hsa-miR-610, hsa-miR-6858-3p, hsa-miR-6874-5p, hsa-miR-4706, hsa-miR-1250-3p, hsa-miR-7-5p, hsa-miR-570-3p, hsa-miR-4260, hsa-miR-6820-3p, hsa-miR-144-5p, hsa-miR-1180-3p, hsa-miR-3180-3p, hsa-miR-7161-5p, hsa-miR-7704,
hsa-miR-154-3p, hsa-miR-4655-5p, hsa-miR-548ae-3p, hsa-miR-3646, hsa-miR-181c-5p, hsa-miR-6506-5p, hsa-miR-4677-3p, hsa-miR-374b-5p, hsa-miR-6767-3p, hsa-miR-3136-3p, hsa-miR-874-5p, hsa-miR-32-3p, hsa-miR-4698, hsa-miR-551b-3p, hsa-miR-761, hsa-miR-4495, hsa-miR-644a, hsa-miR-3689b-3p, hsa-miR-148b-3p, hsa-miR-6801-3p, hsa-miR-6772-5p, hsa-miR-29a-5p, hsa-miR-7854-3p, hsa-miR-4526, hsa-miR-6871-5p,
hsa-miR-4645-5p, hsa-miR-3619-5p, hsa-miR-196a-5p, hsa-miR-944, hsa-miR-4441, hsa-miR-1825, hsa-miR-4445-5p, hsa-miR-6864-3p, hsa-miR-619-3p, hsa-miR-6738-3p, hsa-miR-3936, hsa-miR-4667-5p, hsa-miR-302a-3p, hsa-miR-6842-5p, hsa-miR-20a-3p, hsa-miR-151a-5p, hsa-miR-3691-3p, hsa-miR-6794-5p, hsa-miR-887-3p, hsa-miR-6783-5p, hsa-miR-758-5p, hsa-miR-6724-5p, hsa-miR-518e-5p, hsa-miR-524-3p, hsa-miR-1273c,
hsa-miR-212-5p, hsa-miR-3918, hsa-miR-6814-3p, hsa-miR-515-5p, hsa-miR-6811-5p, hsa-miR-6832-3p, hsa-miR-541-5p, hsa-miR-548h-5p, hsa-miR-125a-3p, hsa-miR-492, hsa-miR-4481, hsa-miR-4798-3p, hsa-miR-4767, hsa-miR-4254, hsa-miR-4644, hsa-miR-4723-5p, hsa-miR-4756-3p, hsa-miR-222-3p, hsa-miR-378g, hsa-miR-548v, hsa-miR-4758-3p, hsa-miR-2276-5p, hsa-miR-500b-5p, hsa-miR-4654, hsa-miR-181b-5p,
hsa-miR-7851-3p, hsa-miR-384, hsa-miR-4422, hsa-miR-6504-3p, hsa-miR-6780b-5p, hsa-miR-8061, hsa-miR-646, hsa-miR-151a-3p, hsa-miR-4745-5p, hsa-miR-4662a-5p, hsa-miR-302b-3p, hsa-miR-4490, hsa-miR-10b-5p, hsa-miR-6736-5p, hsa-miR-6789-5p, hsa-miR-6827-3p, hsa-miR-1200, hsa-miR-6822-5p, hsa-miR-519b-3p, hsa-miR-4529-5p, hsa-miR-224-3p, hsa-miR-3692-5p, hsa-miR-3943, hsa-miR-937-3p, hsa-miR-3133,
hsa-miR-1276, hsa-miR-4783-5p, hsa-miR-708-5p, hsa-miR-6077, hsa-miR-144-3p, hsa-miR-1281, hsa-miR-6782-5p, hsa-miR-340-3p, hsa-miR-4676-5p, hsa-miR-146b-3p, hsa-miR-152-5p, hsa-miR-423-3p, hsa-miR-8059, hsa-miR-133a-5p, hsa-miR-6839-5p, hsa-miR-6804-5p, hsa-miR-4432, hsa-miR-6813-5p, hsa-miR-505-5p, hsa-miR-376c-3p, hsa-miR-4784, hsa-miR-4488, hsa-miR-6795-5p, hsa-miR-1275, hsa-miR-6715b-5p,
hsa-miR-1236-3p, hsa-miR-628-3p, hsa-miR-1185-5p, hsa-miR-365a-5p, hsa-miR-3609, hsa-miR-526a-5p, hsa-miR-1245b-5p, hsa-miR-3116, hsa-miR-127-5p, hsa-miR-758-3p, hsa-miR-4717-3p, hsa-miR-92b-3p, hsa-miR-548ad-5p, hsa-miR-7156-5p, hsa-miR-548b-5p, hsa-miR-1237-5p, hsa-miR-4273, hsa-miR-6741-3p, hsa-miR-8064, hsa-miR-1285-3p, hsa-miR-4699-3p, hsa-miR-5010-5p, hsa-miR-6744-3p, hsa-miR-3689a-5p, hsa-miR-3908,
hsa-miR-589-5p, hsa-miR-513b-3p, hsa-miR-6888-5p, hsa-miR-1323, hsa-miR-7159-5p, hsa-miR-590-5p, hsa-miR-3064-3p, hsa-miR-5681b, hsa-miR-648, hsa-miR-629-5p, hsa-miR-4524b-5p, hsa-miR-876-5p, hsa-miR-3148, hsa-miR-548ac, hsa-miR-3944-5p, hsa-miR-4754, hsa-miR-154-5p, hsa-miR-6755-3p, hsa-miR-5590-5p, hsa-miR-29b-1-5p, hsa-miR-376b-5p, hsa-miR-31-3p, hsa-miR-543, hsa-miR-4262, hsa-miR-5091,
hsa-miR-486-5p, hsa-miR-6125, hsa-miR-483-5p, hsa-miR-4437, hsa-miR-6731-5p, hsa-miR-6847-5p, hsa-miR-3158-5p, hsa-miR-520c-3p, hsa-miR-3529-5p, hsa-miR-939-3p, hsa-miR-676-5p, hsa-miR-5191, hsa-miR-7853-5p, hsa-miR-5195-5p, hsa-miR-181d-5p, hsa-miR-4737, hsa-miR-1295a, hsa-miR-182-5p, hsa-miR-139-3p, hsa-miR-499a-5p, hsa-miR-5187-5p, hsa-miR-514b-3p, hsa-miR-4666a-3p, hsa-miR-4316, hsa-miR-3929,
hsa-miR-126-5p, hsa-miR-499b-3p, hsa-miR-4428, hsa-miR-4324, hsa-miR-6722-5p, hsa-miR-193b-3p, hsa-miR-5581-5p, hsa-miR-6859-5p, hsa-miR-577, hsa-miR-3613-3p, hsa-miR-3648, hsa-miR-5003-5p, hsa-miR-653-3p, hsa-miR-1225-3p, hsa-miR-323a-5p, hsa-miR-6740-5p, hsa-miR-6832-5p, hsa-miR-4768-5p, hsa-miR-33b-5p, hsa-miR-6824-3p, hsa-miR-374b-3p, hsa-miR-16-5p, hsa-miR-4253, hsa-miR-378j, hsa-miR-6730-5p,
hsa-miR-323b-5p, hsa-miR-552-3p, hsa-miR-5010-3p, hsa-miR-579-3p, hsa-miR-7843-3p, hsa-miR-665, hsa-miR-7157-5p, hsa-miR-23c, hsa-miR-5583-5p, hsa-miR-718, hsa-miR-4455, hsa-miR-6515-5p, hsa-miR-4474-5p, hsa-miR-4274, hsa-miR-4327, hsa-miR-4680-3p, hsa-miR-2909, hsa-miR-3123, hsa-miR-6126, hsa-miR-6078, hsa-miR-766-3p, hsa-miR-5701, hsa-miR-3121-3p, hsa-miR-3688-5p, hsa-miR-6809-5p,
hsa-miR-7158-5p, hsa-miR-651-5p, hsa-miR-138-2-3p, hsa-miR-4703-5p, hsa-let-7f-5p, hsa-miR-4766-5p, hsa-miR-369-3p, hsa-miR-103a-2-5p, hsa-miR-548h-3p, hsa-miR-1268b, hsa-miR-5589-3p, hsa-miR-320e, hsa-miR-548a-5p, hsa-miR-6823-5p, hsa-miR-1262, hsa-miR-5692a, hsa-miR-1252-5p, hsa-miR-542-3p, hsa-miR-4786-5p, hsa-miR-3138, hsa-miR-449b-3p, hsa-miR-302f, hsa-miR-4496, hsa-miR-379-3p, hsa-miR-6875-3p,
hsa-miR-3177-5p, hsa-miR-1321, hsa-miR-155-5p, hsa-miR-222-5p, hsa-miR-3934-3p, hsa-miR-523-5p, hsa-miR-6788-5p, hsa-miR-671-5p, hsa-miR-6851-5p, hsa-miR-494-5p, hsa-miR-3689e, hsa-miR-181a-3p, hsa-miR-1224-5p, hsa-miR-6502-3p, hsa-miR-4682, hsa-miR-4707-5p, hsa-miR-299-3p, hsa-miR-3689c, hsa-miR-1277-5p, hsa-miR-4322, hsa-miR-1285-5p, hsa-miR-4802-5p, hsa-miR-6828-5p, hsa-miR-3916, hsa-miR-661,
hsa-miR-3189-5p, hsa-miR-7978, hsa-miR-922, hsa-miR-4687-3p, hsa-miR-4803, hsa-miR-18b-3p, hsa-miR-95-5p, hsa-miR-6853-3p, hsa-miR-6831-3p, hsa-miR-3923, hsa-miR-3200-5p, hsa-miR-6845-5p, hsa-miR-371b-5p, hsa-miR-4328, hsa-miR-150-3p, hsa-miR-548ao-5p, hsa-miR-8056, hsa-miR-199b-5p, hsa-miR-6073, hsa-miR-8066, hsa-miR-487b-5p, hsa-miR-520a-5p, hsa-miR-892a, hsa-miR-4523, hsa-miR-5009-3p,
hsa-miR-4633-5p, hsa-miR-1914-5p, hsa-miR-1291, hsa-miR-382-3p, hsa-miR-3202, hsa-miR-208b-3p, hsa-miR-548j-3p, hsa-miR-34b-5p, hsa-miR-548az-3p, hsa-miR-8067, hsa-miR-3120-5p, hsa-miR-6834-5p, hsa-miR-4483, hsa-miR-586, hsa-miR-621, hsa-miR-6849-5p, hsa-miR-1471, hsa-miR-4264, hsa-miR-3945, hsa-miR-6726-5p, hsa-let-7a-5p, hsa-miR-6862-3p, hsa-miR-6750-5p, hsa-miR-3144-5p, hsa-miR-6745,
hsa-miR-548aw, hsa-miR-4804-3p, hsa-miR-4739, hsa-miR-142-3p, hsa-miR-6846-5p, hsa-miR-5683, hsa-miR-490-3p, hsa-miR-23b-3p, hsa-miR-331-5p, hsa-miR-4261, hsa-miR-22-3p, hsa-miR-6507-5p, hsa-miR-5195-3p, hsa-miR-6079, hsa-miR-6792-5p, hsa-miR-4269, hsa-miR-6778-5p, hsa-miR-200a-5p, hsa-miR-122-5p, hsa-miR-4650-3p, hsa-miR-548b-3p, hsa-miR-4766-3p, hsa-miR-7844-5p, hsa-miR-512-5p, hsa-miR-4429,
hsa-miR-548am-3p, hsa-miR-153-3p, hsa-miR-4281, hsa-miR-4715-5p, hsa-miR-642a-5p, hsa-miR-339-5p, hsa-miR-631, hsa-miR-3973, hsa-miR-4782-5p, hsa-miR-5189-5p, hsa-let-7g-3p, hsa-miR-490-5p, hsa-miR-214-5p, hsa-miR-4733-5p, hsa-miR-502-3p, hsa-miR-767-3p, hsa-miR-29b-2-5p, hsa-miR-5092, hsa-miR-140-5p, hsa-miR-548q, hsa-miR-5588-5p, hsa-miR-6730-3p, hsa-miR-4524a-3p, hsa-miR-4489, hsa-miR-4498,
hsa-miR-5011-3p, hsa-miR-1225-5p, hsa-miR-5006-5p, hsa-miR-6510-3p, hsa-miR-205-3p, hsa-miR-1537-3p, hsa-miR-2052, hsa-miR-550a-5p, hsa-miR-6833-5p, hsa-miR-1-5p, hsa-miR-625-5p, hsa-miR-3197, hsa-miR-6833-3p, hsa-miR-6727-3p, hsa-miR-21-5p, hsa-miR-1229-5p, hsa-miR-3171, hsa-miR-6826-5p, hsa-miR-6781-5p, hsa-miR-218-2-3p, hsa-miR-378c, hsa-miR-6829-3p, hsa-miR-4290, hsa-miR-454-3p, hsa-miR-2278,
hsa-miR-3157-3p, hsa-miR-4637, hsa-miR-676-3p, hsa-miR-6860, hsa-miR-3120-3p, hsa-miR-223-5p, hsa-miR-663b, hsa-miR-513c-3p, hsa-miR-6765-3p, hsa-miR-3152-3p, hsa-miR-1915-3p, hsa-miR-425-3p, hsa-miR-3611, hsa-miR-3659, hsa-miR-548m, hsa-miR-936, hsa-miR-4778-5p, hsa-miR-548ae-5p, hsa-miR-3167, hsa-miR-6516-5p, hsa-miR-6752-5p, hsa-miR-6873-3p, hsa-miR-4727-3p, hsa-miR-519a-3p, hsa-miR-670-3p,
hsa-miR-636, hsa-miR-4657, hsa-miR-4719, hsa-miR-3177-3p, hsa-miR-4517, hsa-miR-6069, hsa-miR-3140-3p, hsa-miR-6881-5p, hsa-miR-6808-5p, hsa-miR-374c-5p, hsa-miR-5680, hsa-miR-30e-3p, hsa-miR-1914-3p, hsa-miR-30b-3p, hsa-miR-4783-3p, hsa-miR-3194-3p, hsa-miR-6797-5p, hsa-miR-3928-5p, hsa-miR-224-5p, hsa-miR-5691, hsa-miR-4762-5p, hsa-miR-4684-3p, hsa-miR-5692b, hsa-miR-526b-3p, hsa-miR-3181
